Organism: Mus musculus
Source: Gene Ontology annotations
Aspect: cellular component
Evidence codes: IBA biological aspect of ancestor; IEA electronic annotation; ISO sequence orthology; ISS sequence or structural similarity

Genes annotated directly (2):
- Supv3l1 (suppressor of var1, 3-like 1 (S. cerevisiae)): part of, ISS; IBA; IEA; ISO
- Pnpt1 (polyribonucleotide nucleotidyltransferase 1): part of, ISS; IEA; ISO

GO term: mitochondrial degradosome
A mitochondrial protein complex with 3' to 5' exoribonuclease activity that participates in intron-independent turnover and processing of mitochondrial transcripts. In humans, the mitochondrial degradosome is a pentameric complex, and in yeast it exists as a heterodimer.
Identifier: GO:0045025
Synonyms: mtEXO
Parent terms: is a mitochondrial protein-containing complex; is a exoribonuclease complex
